Phenotype: abnormal rDNA separation
Species: Schizosaccharomyces pombe
Database: PomBase single-locus phenotype annotations
Description: A cellular process phenotype observed in the vegetative growth phase of the life cycle in which mitotic sister chromatid separation at the rDNA repeat regions is abnormal.
Identifier: FYPO:0000671
Synonyms: abnormal mitotic sister chromatid separation at rDNA; abnormal rDNA separation during mitosis; abnormal rDNA separation during vegetative growth; abnormal ribosomal DNA separation
Parent terms: is a abnormal mitotic sister chromatid separation
Child terms with annotated genes: abolished rDNA separation (1)

Genes whose perturbation gives this phenotype (6):
- dis2 (type 1 serine/threonine-protein phosphatase catalytic subunit Dis2): dis2-11 (amino_acid_mutation, Not assayed or wild type, microscopy) PMID:3409871
- cut8 (nuclear proteasome tethering factor Cut8): cut8delta (deletion, cell growth assay) PMID:17178839
- nse1 (Smc5-6 complex ubiquitin-protein ligase E3 subunit Nse1): nse1-1 (unknown, Not assayed or wild type, microscopy) PMID:18667531
- dis3 (3'-5' exoribonuclease subunit Dis3): dis3-54 (amino_acid_mutation, Not assayed or wild type, microscopy) PMID:3409871
- dis1 (TOG/XMAP215 microtubule plus end tracking polymerase Dis1): dis1-288 (unknown, Not assayed or wild type, microscopy) PMID:3409871
- rad3 (ATR checkpoint kinase Rad3): rad3delta (deletion, cell growth assay) PMID:17178839

Further genes annotated to more specific terms (1):
- cut14 (condensin complex SMC subunit Smc2)
